# alpha-1,4-glucan glucosyltransferase (ADP-glucose donor) activity

Organism: Pseudomonas aeruginosa PAO1
Source: Gene Ontology annotations
Aspect: molecular function
Evidence codes: IBA biological aspect of ancestor; IEA electronic annotation

Catalysis of the reaction: [(1->4)-alpha-D-glucosyl](n) + ADP-alpha-D-glucose = [(1->4)-alpha-D-glucosyl](n+1) + ADP + H+.

Genes annotated directly (1):
- PA2165 (glycogen synthase): enables, IEA; IBA

Identifier: GO:0009011
Synonyms: adenosine diphosphate glucose-starch glucosyltransferase activity; adenosine diphosphoglucose-starch glucosyltransferase activity; ADP-glucose transglucosylase activity; ADP-glucose:1,4-alpha-D-glucan 4-alpha-D-glucosyltransferase activity; ADPG starch synthetase activity; ADPG-starch glucosyltransferase activity
Parent terms: is a alpha-1,4-glucan glucosyltransferase (NDP-glucose donor) activity
